PMC8481886-Table 1.xlsx-A Subsets-Fetal MSC UC MSC Adipose Tissue MSC MSC
Homo sapiens, Enrichr library Rummagene transcription factors

Study: PMC8481886
Set type: gene sets mined from supplementary tables of open-access papers
Resource: https://rummagene.com/

Genes (23):
- ABLIM3 (actin binding LIM protein family member 3)
- AHDC1 (AT-hook DNA binding motif containing 1)
- BNC1 (basonuclin zinc finger protein 1)
- CXCL1 (C-X-C motif chemokine ligand 1)
- CXCL2 (C-X-C motif chemokine ligand 2)
- CXCL3 (C-X-C motif chemokine ligand 3)
- CXCL5 (C-X-C motif chemokine ligand 5)
- CXCL6 (C-X-C motif chemokine ligand 6)
- DDIT4L (DNA damage inducible transcript 4 like)
- DST (dystonin)
- EPHB1 (EPH receptor B1)
- FERMT1 (FERM domain containing kindlin 1)
- GCC2 (GRIP and coiled-coil domain containing 2)
- HOXA2 (homeobox A2)
- PCIF1 (phosphorylated CTD interacting factor 1)
- PEG10 (paternally expressed 10)
- RAB7B (RAB7B, member RAS oncogene family)
- ROR2 (ROR family WNT receptor 2)
- SLC1A4 (solute carrier family 1 member 4)
- SLC5A3 (solute carrier family 5 member 3)
- SLC7A8 (solute carrier family 7 member 8)
- TRPV2 (transient receptor potential cation channel subfamily V member 2)
- ZFPM2 (zinc finger protein, FOG family member 2)
